Gene list: OCUM-1
Species: Homo sapiens
Database: Enrichr library DepMap CRISPR GeneDependency CellLines 2023
Set type: genes whose CRISPR knockout reduces the fitness of a cancer cell line
Resource: https://depmap.org/

Genes (461):
AAAS ACACA ACD ADNP ADSS2 AGAP9 ALDH18A1 ANKRD49 ANKRD52 AP1B1 APOC1 ARID3A ARNT ASB3 ASCC3 ASNS ATG9A ATIC ATMIN ATP13A1 ATP23 ATP2C1 ATP5MC2 ATXN10 ATXN7L3
BAG4 BAZ1B BCL9L BCS1L BMPR1A BOD1L1 BRAP BRD9 BRPF1 BTAF1 C1D C1QBP C9orf78 CA5A CABIN1 CAD CAMLG CASC3 CBLL1 CBX1 CBX4 CCDC137 CCDC32 CCDC74B CCNC
CCP110 CDC50A CDCA3 CDIN1 CDK13 CDK2AP1 CDK6 CEP131 CEP43 CEP55 CEP85 CEP97 CFAP410 CHTF8 CLINT1 CLK2 CNOT2 CNOT7 CNOT9 CNPY2 COA6 COA7 COASY COQ2 COX4I1
COX6B1 COX6C CPD CRAMP1 CRIP3 CSK CTAGE1 CTBP2 CTC1 CTNNB1 CTNNBIP1 CXXC1 CYB5R4 CYP1A2 CYP2A13 DAXX DAZAP1 DCAF15 DCTN1 DDA1 DDX1 DET1 DHODH DHX30 DNAAF5
DNAJA1 DNAJB11 DNAJB6 DOLK DOT1L DPH1 DRG1 DROSHA DUSP4 DUXA EAF1 EDC4 EED EIF2AK4 EIF3K EIF4EBP1 EIPR1 ELK1 ELOF1 EMC1 ENO1 EPC1 EPOP ESRP1 EXOC7
EXOC8 EZH2 FAAP20 FAF2 FAM117A FAM53B FANCI FARS2 FASN FBLIM1 FBXO11 FBXO28 FCHO2 FKBP1A FLII FOXM1 FPGS FURIN GANAB GART GATA6 GATAD2A GCH1 GCN1 GET1
GET4 GFM1 GJC3 GLTP GNAQ GOLGA6D GOLGA8R GTF3C6 H1-2 H1-4 H2AC7 H2AC8 H3-4 HAPSTR1 HEATR3 HECTD1 HIGD2A HIPK1 HNRNPA1L2 HNRNPF HOXD13 HSPA14 HSPB7 HTT HUS1
ID2 IFNA21 IGF1R IGLON5 IMMT INTS13 INTS14 IPO5 IQGAP1 IREB2 IRS2 ISCA1 IST1 JMJD6 JUNB KAT14 KAT2A KAT6A KATNB1 KDM6A KDM8 KIF2A KIF7 KLF16 KLF5
KLF6 KMT5B KPNA2 KRT18 KRT33A KRTAP5-1 KRTAP5-3 KXD1 LARS2 LCE1B LEMD2 LENG8 LGALS9B LIAS LILRB2 LMNA LRRC37A2 LSM12 LSM14A LTB4R2 LYRM7 MACROH2A1 MAEA MAP1LC3B MAP2K1
MDM2 MEAF6 MED10 MED19 MED25 MED7 MEN1 METTL1 MICOS10 MLX MOGS MPI MRE11 MRPL12 MRPL14 MRPL28 MRPL51 MRPS25 MRPS27 MSI2 MTF2 MXRA7 MYBL2 MYL12A NAA35
NACA2 NAMPT NASP NCOA4 NCOA6 NDUFA10 NDUFA2 NDUFA8 NDUFAF3 NDUFB4 NDUFS1 NDUFS2 NFE2 NFE2L3 NFRKB NIBAN2 NR2C2AP NSMCE4A NUP188 NUTM2A NXT1 OR10A4 OR1E2 OR2C1 OR2L5
OR2T8 OR4C46 OR51I2 OR5K3 ORC3 OST4 OTUD5 PACS2 PAN2 PARN PARP1 PAXIP1 PCDH8 PCIF1 PCM1 PCNP PDCD6IP PEF1 PERP PET117 PFAS PHF23 PHF8 PIGH PIK3R4
PLEC PMM2 POLE3 POLE4 POLR1G PPARGC1B PPIH PPP6C PPP6R3 PRAMEF20 PRB2 PRCC PRUNE1 PSPC1 PTAR1 PTBP1 PTGES3 PTTG1 RAB10 RAB1A RAB6A RABIF RABL2A RANBP1 RANBP3
RARS2 RB1CC1 RBM10 RBM12 RBM18 RBM33 RBM47 RBSN RCOR1 REM1 RFK RING1 RMND5A RNF123 RPRD1B RPRD2 RTTN SCAF1 SDC1 SDHA SDHAF1 SDHAF2 SDHB SEC23IP SETD2
SETDB1 SFMBT1 SFTA2 SHARPIN SHC1 SKI SLC12A1 SLC1A5 SLC20A1 SLC25A28 SLC25A38 SLC25A41 SLC25A5 SLC33A1 SLC35G3 SLC4A5 SLMAP SLX9 SMAD4 SMARCD1 SMS SOX10 SOX9 SPATA31A7 SPG21
SSBP3 SSX1 STAG2 STARD3 STEEP1 STK40 STN1 STX4 STXBP3 SUCO SUSD4 SUZ12 TADA1 TADA2A TADA3 TAF13 TAF6L TCF7L2 TDG TEAD1 TEFM TEN1 TEX264 TFAP4 THAP12
THOC6 TKT TM9SF3 TMEM167A TMSB10 TMSB15A TNF TOMM6 TOR2A TPGS1 TRAF2 TRAPPC13 TRAPPC2L TRIB1 TRIT1 TSC2 TSC22D2 TSEN34 TSLIG3B UAP1 UBE2H UBE2V1 UBE2Z UBR5 UFC1
UGP2 UMPS UNC50 UQCR10 UQCRB UQCRQ USP15 UXS1 VCPIP1 VIPAS39 VOPP1 VPS16 VPS45 VPS4B VPS52 VPS54 VTI1B WARS2 WDR26 WDR48 WDR73 XRCC2 YAP1 YEATS2 ZBTB7A
ZC3H3 ZFP36L1 ZFX ZMIZ1 ZNF143 ZNF217 ZNF236 ZNHIT1 ZRANB2 ZSWIM8 ZZZ3
